neuron-neuron synaptic transmission
Gallus gallus, Gene Ontology annotations

The process of synaptic transmission from a neuron to another neuron across a synapse.

Identifier: GO:0007270
Parent terms: is a chemical synaptic transmission
Aspect: biological process
Evidence codes: IBA biological aspect of ancestor; IEA electronic annotation

Genes annotated directly (2):
- PNOC (prepronociceptin): involved in, IBA
- OPRL1 (opioid related nociceptin receptor 1): involved in, IEA
